microRNA set: regulation of protein polyubiquitination (GO:1902914)
Species: Homo sapiens
Database: miEAA, GO Annotations indirect mature

microRNAs (15):
- hsa-miR-1228-3p
- hsa-miR-1231
- hsa-miR-124-3p
- hsa-miR-182-5p
- hsa-miR-26b-5p
- hsa-miR-3140-3p
- hsa-miR-335-3p
- hsa-miR-346
- hsa-miR-3620-3p
- hsa-miR-377-3p
- hsa-miR-3920
- hsa-miR-4288
- hsa-miR-519a-3p
- hsa-miR-632
- hsa-miR-8485
